Organism: Caenorhabditis elegans
Source: WormEnrichr library Coexpression Predicted GO Cellular Component 2018
Set type: genes predicted for the term from their co-expression with genes already linked to it

Genes (57):
ani-1, brc-1, bub-3, capg-1, cdl-1, cdt-1, ced-9, crn-1, ctf-4, cyb-1, cyk-4, dpl-1, dscc-1, dsh-2, efl-1, emb-5, hcp-6, hel-1, hpl-2, hsr-9, htz-1, icp-1, isw-1, lex-1, lin-35,
lin-37, mcm-3, mcm-4, mes-4, mis-12, mrg-1, nasp-2, ndc-80, nrde-3, pcn-1, phf-10, pig-1, pola-1, pqn-59, pri-1, rfc-3, rsp-2, scc-1, sdc-1, set-1, sex-1, smc-3, snfc-5, spdl-1, swsn-2.2,
T19H12.2, tam-1, tba-1, top-2, unc-37, wdr-5.1, zen-4

Set: RNA polymerase II transcription repressor complex (GO:0090571)
